Organism: Homo sapiens
Source: Harmonizome dataset CTD Gene-Disease Associations
Set type: disease
Association: gene-disease associations by manual literature curation
Measurement: association by literature curation

Genes (999):
EGR1, CD68, OXT, SOD2, CXCR3, HMOX1, XDH, CYCS, S100A4, TP53, IL6, PCNA, PPARG, SOD1, ADORA1, NOS3, AVP, CXCL12, PLAU, MAPK9, REN, SERPINH1, BAX, ADORA3, CP,
CKM, ACTA2, CASP3, TNF, VEGFA, AGT, IL1B, TGFB1, CCL2, MAPK3, RELA, BCL2, AKT1, MMP2, MAPK1, FOS, CAT, EDN1, COL1A1, CASP8, NOS2, MAPK8, MMP9, ABCB1, JUN,
PTGS2, CXCL8, VCAM1, BCL2L1, CCN2, IFNG, NFKBIA, NPPA, SPP1, CASP7, ICAM1, CASP9, HSPA5, DDIT3, NPPB, SERPINE1, FAS, IL10, MPO, LEP, FN1, NFKB1, HIF1A, IL1A, CYP3A4,
MYC, NOS1, CXCR4, CALCA, IL4, MAP2K1, MMP3, GSK3B, FGF2, ACO2, CDKN1A, IL12B, CYBB, PLAT, CCL3, CXCL2, CLU, TIMP1, FASLG, COL3A1, EGFR, DUSP1, XBP1, LPL, SP1,
NGF, IGF1, CD44, JUNB, CTNNB1, CFLAR, TFRC, CEBPB, ATF3, ALB, PPP1R15A, STAT3, ODC1, ADRB2, NDRG1, NCF1, IKBKB, INS, TH, ENO1, GPX1, CDH1, HSPB1, CCNB1, CAV1,
UCP2, CYBA, PTEN, APP, CYP1A1, VIM, CASP12, PARP1, TGFB2, HSPD1, PRKCA, RB1, PPARA, MYH7, CTSB, CALR, PDGFB, ID2, ACTB, CXCL1, MMP1, PRKCB, GAPDH, TNFRSF11B, ATP5F1A,
BAD, PTK2, CYP1A2, BIRC5, ADM, FOSL1, CYP2D6, CDK2, CSF2, PRKCD, CDKN1B, XIAP, BDNF, ADRB3, EDNRB, PDIA3, HSP90B1, CCL5, TNFSF10, FOXO3, LDHB, SRC, SELP, CCND1, MKI67,
HSPA8, CCNA2, H2AX, G6PD, DDIT4, IGF1R, WNT5A, GSR, TIMP2, ITGB1, GJA1, SMAD3, THBS1, ADRB1, SMAD2, LIF, FOXO1, CASP1, NFE2L2, NOX4, PPARGC1A, TMSB4X, NRP1, CYP2C9, LITAF,
TXNIP, CREB1, ANKRD1, GAL, NME1, MBP, NPY, BGLAP, LDLR, SELE, ACTG2, SLC22A2, CCNE1, GCLC, BID, IL12A, SLC2A1, GEM, LCN2, EDNRA, PHGDH, CDC42, CD36, PDGFRB, MAP3K5,
CYP2E1, ABCC3, GADD45A, APOE, BNIP3, ATP5PO, FABP5, ACE, PRKCE, SERPINB2, ANXA3, EPO, COL1A2, HSP90AA1, TNFRSF10B, UGT1A1, ALDH2, KCNH2, VCL, SCD, GFAP, ADIPOQ, ALDH1A1, G0S2, TXN,
CDK1, CYP3A5, CCN1, NR4A1, CITED2, UBE2C, ANXA1, FKBP4, HSPA1A, COX5A, GSTP1, VWF, INSIG1, IL1RN, CDKN1C, NR1I2, INHBA, PDIA4, SLC2A3, ASS1, TK1, SLC5A1, SNCA, CRYAB, TRAF2,
MMP13, F3, PRL, CCND2, EEF1G, CDC25A, CKS2, SLC12A1, TLR4, ABCB11, CAMK2A, CSF1, S100B, CX3CL1, ATP2A2, CTSD, CASP6, TIMP3, PKM, S100A8, AIFM1, ABCC2, ADRA1B, CYC1, VLDLR,
POMC, STAR, RAC1, F2, YWHAE, ACACA, CKB, GCG, KLF4, SLC1A2, MT1A, RPS3A, RAF1, FEN1, IRS1, IGFBP3, CXCL10, SIRT1, PDGFRA, CCND3, BIRC3, RPSA, RND3, AURKA, BAK1,
SNAI1, MAP1LC3B, GATA4, CCL11, FGF7, EEF2, IL2, EIF4EBP1, MAOA, PGK1, SOCS3, ALPL, CRP, GSTA2, TCF4, SLC16A1, DRD2, FBXO32, TIMP4, ALAD, BNIP3L, APOA1, GDF15, BTG2, MAPK14,
PRDX2, MME, IGFBP5, CPT1A, PLCG1, DNMT3B, PDGFA, CREBBP, EP300, TF, TOB1, HBEGF, CCL20, AHCY, CLDN1, SNAI2, TGFBR2, EEF1A1, HADH, ARG1, VDAC1, HNF1A, RGS2, LDHA, GSTM1,
PRKAA1, PENK, JAK1, MDM2, ATP5F1B, APAF1, HSD11B2, S100A1, GABARAPL1, PIK3CA, STAT6, APEX1, GSTA4, LIPE, HOMER1, SERPINE2, DUSP6, APOB, TERT, HSF1, POR, HSPA1L, THY1, LHB, MAP2K2,
ENC1, IGFBP2, MT2A, ID1, ACSL1, CYP1B1, DNMT1, RRM2, MAP4, IGF2, HMGB2, GSN, BECN1, GAD1, BIK, PPIA, CCNB2, EGF, TNFRSF1A, ITGAV, OLR1, SAT1, PPBP, CLIC1, GSTT1,
SLC2A4, ARG2, HSPA1B, PRDX6, SYP, PTX3, HMGCR, TXNRD1, DIO2, EIF2AK3, NR3C1, CD40LG, GOT1, NRF1, LCAT, CNR1, PHLDA1, DHRS3, KIF23, CFTR, IDI1, PCK1, TSC22D1, F2R, ETFB,
NFKBIE, SULT1A1, IL5, TOP2A, CASP4, TAGLN, AQP1, E2F1, RGS4, HMGCS2, FKBP5, FOSB, GNAS, NEFM, MYB, HGF, CTH, CTSL, MGMT, HMGCS1, FZD2, TNNT2, GAST, STAT1, SEMA4D,
TUBB, ATF4, RAMP2, IL1R1, SLC3A2, SCARB1, CD14, PECAM1, GADD45G, EMP1, ABCC1, NFKBIB, STC2, XRCC1, MMP7, IRF9, CCT2, SERPINB5, CD9, CAPN2, IGFBP4, ATF6, ACAA2, ADRA1A, RPS6KB1,
COL2A1, RYR2, LYZ, FOSL2, IL11, HSPA2, DUSP5, HSPA9, CEBPD, TUBA4A, MAFF, RUNX2, LAMB3, CALM1, GLUL, IDH1, AGTR1, TAC1, MCM4, GNB1, NINJ1, CDC20, UCHL1, MT3, PDK1,
BBC3, ITGB5, MYH10, CALB1, NOX1, SLC7A5, CEBPA, FABP3, MCM5, ITGB3, PTGES, ALOX5, TGFA, CHUK, TSC2, ELN, KDR, MGLL, TNFSF9, CKS1B, BCL2L11, UNG, FAM107A, KLF9, NQO1,
ANGPTL4, TACC3, DIABLO, ACAN, GNB2, ARHGAP29, HINT1, BCL3, TNNI3, H1-2, ACTC1, MGST1, HDAC1, CUX1, SLPI, ERP29, GUCY1A1, RASD1, TSC22D3, BCAT1, SELENOP, GPX3, FKBP1B, ALDOA, PGAM1,
CDKN2A, OCLN, MGP, CD151, ACTR3, SHC1, AGTR2, B2M, IFRD1, NAMPT, ANPEP, FGF21, GLB1, SGK1, VCAN, IL18, SDC2, SLC22A1, TCF3, EFHD1, CDH2, CANX, PPP1CA, ADAM9, PTTG1,
FMO1, TRIB3, NES, NT5E, TAP1, ITGA5, PLA2G6, FLT1, PER1, SLC29A1, AGER, IGFBP6, TUBA1B, FSCN1, HNRNPDL, RHOU, DNM1L, MCL1, ATM, SREBF1, FBN1, EIF5, MAD2L1, ACAT2, COL18A1,
BMP7, C3, PPP2CB, DUSP8, ITGA3, PMAIP1, CYP2C8, ERRFI1, SQLE, SLC2A2, DHFR, ACTG1, CHAC1, NFIC, PRKAR2B, CTF1, HMMR, IFIT1, MKNK2, SYNE1, CRIP2, FABP4, PDK4, CXCL3, GPAM,
ELK1, KLF6, TJP1, LOX, QSOX1, CLCN3, AKR1C3, PRNP, SPARC, S100A9, RELB, SQSTM1, ERO1A, RFC5, AGR2, OPTN, MAP2, NTS, PRKCZ, TFAM, APC, ARC, MAP3K1, CDK4, LAMB1,
CACNA1C, COX5B, FOXO4, FASN, CASP2, FYN, HNRNPH1, ILK, PLN, PRODH, ATP1B3, EIF4E, PDIA6, C1S, AKT2, MT1X, TUBA1A, HSD11B1, TPM3, ABCC5, FGF1, PFKL, TRAF6, LAMC1, CNN3,
TNFAIP3, PLA2G4A, ABL1, GPNMB, CHRNA4, PIGA, GAS1, TYMS, CA2, DEPTOR, GP1BB, PTPRA, IL1R2, CAMK4, IVNS1ABP, MB, TPD52L1, GPX2, NFIL3, ANXA2, MTF1, RHOA, CALD1, RACK1, NUSAP1,
KLF10, GRN, ARNT, ID3, ERN1, MARCKS, NCF2, BUB1, GUSB, MMP12, PA2G4, ESRRA, PPL, CCL4, GLO1, JAK2, ABCA1, LTF, SLC22A3, NQO2, GAP43, TLR2, ACSL5, SLC7A11, BIRC2,
PRDX1, FST, KDM4B, GCLM, ASNS, EPHX1, GUCY1B1, PDZK1, CPS1, FKBP1A, IL7, IER3, FADD, TPI1, SP7, MT1E, ANLN, ITGAM, KRT8, SLC11A2, PHB1, KIF20A, DHCR24, FSHB, SLC22A5,
TNC, CDKN3, PLK1, PSRC1, PRKG1, TRIM28, CREBRF, TGFB3, GCK, GHR, CDC25B, AHR, PTGER2, CAMK2B, EFNB2, MTTP, MALAT1, NEFL, PLK2, AOC3, ADD3, AVPR1A, SFTPB, EHHADH, BRCA1,
NEFH, SLC6A4, DRD1, PLK3, SLC8A1, ADH1A, MIR34A, ELOVL6, CYP2B6, BHLHE40, NFATC4, PON1, SLC22A4, ID4, HIPK2, MFGE8, PTMA, ITGA2, PLIN2, CDC6, TNFRSF1B, ARL4C, PRPH, CACNA1H, OSBPL1A,
ENTPD1, PPP1R2, CCN4, SLBP, SLC1A4, DLGAP5, PYCR1, AREG, RFC3, CAP2, NUPR1, ECE1, MAPK10, MYBL2, FTL, NR1H3, NAB1, MAPK7, NUCKS1, MSMO1, RPL6, GPD2, PLOD2, HK1, PLAUR,
MCM6, ERBB2, LMNA, PF4, MMP10, DRD5, CTNNAL1, ABAT, SLC40A1, EIF2S1, IGFBP1, CENPA, NOTCH1, GPX4, HSPE1, A2M, MAPT, CHEK1, LEPR, ANGPTL2, COCH, NEK6, CSTF3, PYGL, FHL2,
RHOB, AURKB, MYH6, ACAT1, EZH2, SYN2, ATXN3, KCTD12, MMP14, ITGB2, PRLR, FGFR1, GCH1, IL4R, TFDP2, KCND2, FUBP1, KCNA5, ARRDC2, ACOT7, POU5F1, AKAP12, OAT, FGFR2, RACGAP1,
SOD3, CSE1L, L1CAM, MAPK12, FDFT1, WT1, LBP, NFKBIZ, FOLR1, NRIP1, SCGB1A1, NANOG, PDP1, GRINA, PRC1, KLF2, IRF1, CCL7, AKR1C1, SELL, ACP5, ADA, CTSK, RETN, SFN,
FXYD5, NFE2L1, SET, ATP5PD, HPCAL1, SESN1, HDAC4, NDUFV2, ARF1, CTTN, FBLN2, RANBP1, HDC, NEDD9, LIPH, RRM1, RND2, PPARD, SYBU, IL13, PIK3R1, RPS6, EFNA1, TUBB3, UNC5B,
SDS, AK3, ABCC4, STIP1, FBP1, KIF2C, TRPC5, S1PR5, SULT1A3, E2F3, PTGS1, NASP, H6PD, HSPH1, PLCB1, PCK2, FADS1, HERPUD1, RAD50, CH25H, RPL23, SPSB1, DLG1, ALOX12, DBF4,
ACADS, TNFSF11, BDKRB2, SOX9, ZNF207, TRPV1, GRK5, RAD51, CDCA7, STMN1, VEGFC, HSD17B2, HAMP, GJB2, ERBB3, CPT1B, HAL, CBS, STAT5B, IDE, UBB, SERINC3, MTOR, IFNA1

Gene set: Ischemia
A hypoperfusion of the BLOOD through an organ or tissue caused by a PATHOLOGIC CONSTRICTION or obstruction of its BLOOD VESSELS, or an absence of BLOOD CIRCULATION. (Experimental Factor Ontology, EFO_0000556)
Link: http://ctdbase.org/detail.go?type=disease&acc=MESH:D007511
